Organism: Homo sapiens
Source: ChEA3 tissue library, fibroblast
Content: genes co-expressed with the factor in samples of this tissue

Co-expressed genes (300):
PCF11 SLC35D1 IHO1 LTB4R2 PPP1R14D AC005176.2 NSMCE1 NSUN3 TMEM51 RP11-691N7.6 ABCG5 EI24 FITM2 ELOVL5 RHOG ALDH16A1 RP11-568K15.1 TEX11 DGKA PMPCA NDUFA7 NISCH SLC27A5 MAU2 RP11-198M15.1
TSEN2 TM9SF1 CCZ1 AP006285.1 AP006285.2 RP11-455G16.1 MTERF4 SPDYE10 FLJ42102 QPCTL TRIM56 HNRNPA3P5 RPL30P14 SPDYE9 DYDC1 CRTC1 RPL30P15 CDH7 PDCD6IPP2 SPDYE11 SOCS7 RP11-157G21.2 TMEM213 TCEA2 RETREG2
JAKMIP3 FBXL18 ELF3 SAG PIGG FOXF1 ZNF629 SYTL3 RP11-169L17.3 TMPRSS4 AGMAT MTND4P30 KLB TLR5 SGF29 UBAC2 RP4-701O16.5 RP11-864N7.2 SCN1A ADAM1B TMC4 RPS23P7 AL354828.2 SULT2A1 CIBAR1P2
RSBN1 HMGN2P19 SLC13A4 GPR155 ANKLE2 VN1R1 CTD-3105H18.14 ECHDC2 C1orf210 ZNF747 TPSB2 RP11-680E19.1 KIAA0586 ANKS3 FAM86EP SPTY2D1 ZNF432 SPTLC2 GNRHR2 ZNF155 SETD1A ARAP2 ARHGAP17 SIRPB2 HSPA4L
BCLAF3 RP11-57C19.6 PIGPP3 ZNF430 CWC25 TPTE2P1 RP11-358L22.2 CORO6 APOA2 SCARF1 GTF2IP11 STK16 FASTKD5 DCAF5 AC125634.1 LAT AC009302.2 GPN2 GAPDHP33 TTF1 BNIP3P38 TLCD3B HIGD1AP18 RP11-449I17.9 CYP8B1
HEATR3 NECAP2 VIPR2 NPAP1P3 ATF1 RP11-282M16.1 MLXIPL CTC-260F20.3 ODAPH CCNQ LRRC37A5P RP11-597K23.1 FSD1L ADH4 RP11-119F19.4 KCTD20 GBP6 RP11-331G2.6 SLC36A3 APH1B SIX5 NAIF1 FABP5P2 FTOP1 SLC35G2
MFAP1 RP11-552J9.6 MARCHF3 CYP3A43 NR1I2 RP11-507M3.1 LAMP3 SERBP1P5 RPL6P27 VPS54 METTL2B RP11-178H8.3 GSTM1 KMT2A RAD51L3-RFFL SLC19A4P PHF6 RP11-426K3.1 RP11-309L24.4 PPP1R13B WRAP73 BRD9 RUVBL2 CA14 STAP2
RCBTB2 PLA2G2C PGCKA1 ECHDC3 KDM3A RP5-1136G2.1 TBX6 GCM2 SHLD2 STARD13 CTD-2193P3.1 AKR1B1P8 AL353898.1 AC110602.1 PCDHA9 RBM43 CHCHD4P5 ZNRF1 ZNF746 RPL23AP89 CELF1 CPAP UHRF2P1 ZNF799 LONP2
EIF4E2P2 RP4-800M22.2 KYNUP1 SP140 MILR1 DIP2C CCDC9 VIRMA MYLK3 PCDHGA6 ANGEL2 IFIT5 SLC60A1 PAPOLG AP3B1 MTCO1P2 MED17 NCMAP AC019097.7 EIF3B MAPKBP1 GEMIN2P2 TMT1A TTLL3 PIGR
CH17-232I21.1 EXD3 SMIM35 ATP1A4 CKAP4 HMGB3P4 CXorf38 TONSL STX4 IRS1 HTN1 AK7 APPBP2 ZNF343 DUS1L TACC1 THAP9 RP11-44D5.1 NBPF15 DST USP33 RP11-266L9.3 DNM1L CDAN1 PPP1R3F
LY9 SLC37A2 ZFP90 GNG4 ITPKA SOS1 ZNF776 CAPS2 HIGD1AP11 RP11-176H8.1 TRIR CUBN ZNF383 RBAK ATM UBE2V1P9 LRRC36 SECISBP2L SMIM11 TPMTP3 CTD-2545M3.6 ZNF567 TMED4 UNC93B6 CTD-2192J16.22
VPS8 NBAS RBM23 ZNF451 RP11-730A19.5 C3orf36 HTR1DP1 RP4-753D5.3 IBTK PDE7B BANF1P2 EP400P1 RP11-546B8.1 AC016549.1 GSE1 SPATA22 SEC23A IQCC ANKRD44 TMEM40 RP11-500G9.1 RP11-545E8.1 UBE4A NR5A2 AL355480.1

Transcription factor: ZSCAN20 (zinc finger and SCAN domain containing 20)
